# developmental process involved in reproduction

Organism: Danio rerio
Source: FishEnrichr library Phenotype GeneRIF Predicted zscore
Set type: genes predicted for the term from their co-expression with genes already linked to it

Genes (67):
cacna1ab nkx2.7 lmx1bb robo1 hspb1 ptmab nog1 rps19 cdkn1ca wnt5b wnt16 pes1 cdx4 cxcl18b slc7a6os dla alcama znfl1 smad9 sfrp1a cdx1a fgf8a meox1 hoxd4a otx2b
adarb1a hes3 alcamb smo clint1a olig4 slc20a1b dlx3b wnt9a numb eif1axb ripply1 chrna6 hoxb1a timp2a dpy30 her8a qkia cdh2 calcrla crabp2b mmp11a atp6v1aa sema3d osr1
nr2f1a flot2a ppm1f cnbpb fgfrl1b yap1 gar1 pi4kb dll4 fezf2 myf5 wnt3a rax kirrel1a fgf3 efnb2b cyp1c1
